Organism: Saccharomyces cerevisiae S288C
Source: Gene Ontology annotations
Aspect: molecular function
Evidence codes: IBA biological aspect of ancestor; IDA direct assay; IEA electronic annotation; ISS sequence or structural similarity; RCA reviewed computational analysis

Genes annotated directly (3):
- CHA1: enables, IDA PMID:7042346; IEA; IBA; RCA (part of L-serine catabolic process; occurs in cytosol; has input L-serine zwitterion; has output water; has output 2-ammonioprop-2-enoate)
- SDL1 (pseudo): enables, IEA; ISS PMID:2194168
- SRY1: enables, IBA

GO term: L-serine ammonia-lyase activity
Catalysis of the reaction: L-serine = pyruvate + NH4+.
Identifier: GO:0003941
Synonyms: L-serine deaminase activity; L-serine hydro-lyase (deaminating) activity
Parent terms: is a ammonia-lyase activity
